congenital nongoitrous hypothyroidism 5
Homo sapiens, Rat Genome Database disease ontology annotations

A congenital hypothyroidism that has material basis in heterozygous mutation in the NKX2-5 gene on chromosome 5q35.

Identifier: DOID:0070125
Synonyms: CHNG5
Parent terms: is a autosomal dominant disease; is a Congenital Nongoitrous Hypothyroidism
Evidence codes: EXP inferred from experiment; IAGP association of genotype and phenotype

Genes annotated directly (1):
- NKX2-5 (NK2 homeobox 5): EXP from CTD; IAGP from OMIM; IAGP from ClinVar PMID:10587520; 8 more
